Organism: Homo sapiens
Source: Harmonizome
Disease- or phenotype-causing gene mutations for heritable human diseases or phenotypes curated from biomedical publications

## ?mental retardation, autosomal recessive, 37
Genes: ANK3

## {drug-induced liver injury due to flucloxacillin}
Genes: HLA-B

## [premature chromatid separation trait]
Genes: BUB1B

## ptosis, hereditary congenital, 1
Genes: PTOS1

## {migraine, with or without aura, susceptibility to, 12}
Genes: MGR12

## [blood group, ss]
Genes: GYPB

## tolbutamide poor metabolizer
Genes: CYP2C9

## {colorectal cancer, susceptibility to, 6}
Genes: CRCS6

## focal cortical dysplasia, taylor balloon cell type
Genes: TSC1

## {diphtheria, susceptibility to}
Genes: HBEGF

## mental retardation, autosomal dominant 10
Genes: CACNG2

## deafness, autosomal dominant 22, with hypertrophic cardiomyopathy
Genes: MYO6

## corneal dystrophy, fuchs endothelial, 3
Genes: TCF4

## spinocerebellar ataxia, autosomal recessive 7
Genes: TPP1

## diastrophic dysplasia, broad bone-platyspondylic variant
Genes: SLC26A2

## corneal dystrophy, lisch epithelial
Genes: MCOLN1

## emery-dreifuss muscular dystrophy 4, autosomal dominant
Genes: SYNE1

## leber congenital amaurosis 8
Genes: CRB1

## deafness, autosomal recessive 33
Genes: DFNB33

## diamond-blackfan anemia 10
Genes: RPS26

## optic atrophy 1
Genes: OPA1

## mesomelic dysplasia, kantaputra type
Mesomelic dysplasia Kantaputra type (MDK) is a rare skeletal disease characterized by symmetric shortening of the middle segments of limbs and short stature. (Orphanet Rare Disease Ontology, Orphanet_1836)
Genes: MMDK

## interstitial lung disease, nephrotic syndrome, and epidermolysis bullosa, congenital
Genes: ITGA3

## [uric acid concentration, serum, qtl4]
Genes: SLC17A3

## peripheral arterial occlusive disease 1
Genes: PAOD1

## {deep venous thrombosis, protection against}
Genes: F9

## hemolytic anemia due to phosphofructokinase deficiency
Genes: PFKL

## proteus syndrome, somatic
Genes: AKT1

## autonomic nervous system dysfunction
Genes: DRD4

## beare-stevenson cutis gyrata syndrome
OMIM mapping confirmed by DO. [SN]. (Human Disease Ontology, DOID_0050660)
Genes: FGFR2


Collection: OMIM Gene-Disease Associations
